Set: PMC6099292-PMIC-18-na-s009.xlsx-Down-regulated Lysine sites-Gene Name
Species: Homo sapiens
Database: Enrichr library Rummagene signatures
Study: PMC6099292
Set type: gene sets mined from supplementary tables of open-access papers
Resource: https://rummagene.com/

Labelled down (228):
NLRP7, ALOX5, USP14, DDX39B, MED16, UBE2N, SACK1H, CIP2A, DKC1, GSK3B, IFT122, BBS2, EPPK1, MRPL50, ARIH1, CCAR1, MYO6, USP5, DSTN, NR2F6, MT1X, PTPN1, ACOT9, TXNL1, FBXW11,
IMPDH1, DYNC1H1, SLC4A11, ARFGAP1, ACSL4, DNAJA2, COPA, GNAI2, EGFR, FASN, XPO5, AKR1C4, TBCB, DSP, FLOT2, RHOT2, BCOR, AARS1, COMT, APRT, ANP32E, TUBA4A, ZPR1, KCMF1, FAF2,
PPP2CA, KYNU, AHNAK, HSP90AA4P, UBA6, POLR2B, NADSYN1, CDK1, OLA1, PRKDC, PLCXD1, ERH, DHRS3, MED20, CYP51A1, TBC1D23, RAB3GAP2, DNAJA1, THOC2, HNRNPA1L2, HNRNPA1L3, PDXDC1, PDXDC2P, HSPB1, MT2A,
CCT6A, ZC3HAV1, SCO1, UGCG, MCM4, IGF2BP1, BCAT1, PSMC3, PPP2R3A, DCUN1D1, PRDX6, PSMD8, EXOC4, MSMO1, HNRNPU, TP53, PABPC4, BABAM2, POLD4, ABCD3, SLC1A4, ASNS, ATIC, TUBA1C, PSMC4,
RPS2, NOP56, RARS1, TTF2, IMPDH2, EEF1E1, PTPRF, PTGES3, NEDD8, EIF5AL1, INTS7, RBCK1, RUFY1, ABCA12, PFDN2, EIF4A3, AKR1C1, PGAM4, ACSL3, NPLOC4, NLRP2, COPB1, POLD1, CAD, PPP2R2C,
TRIM32, HSPA8, POLR2A, CDC42BPG, PSAT1, IGF2BP3, FLNB, HSPA4, ERGIC2, HNRNPM, BST2, TUBB, HSP90AB3P, LAS1L, TFG, NUCB2, FDFT1, XRCC5, ZNF281, PFN2, MORC4, ABCC4, HSP90AA1, OTUD1, ACTN4,
CFL1, UBE2NL, RBBP4, PANK4, HNRNPA1, SAR1A, AKR1C2, DZIP3, AKR1C3, NAE1, PRDX1, SAT1, FADS3, AIMP1, TSNAX, CYP1B1, IGF2BP2, IFT140, SPG11, PSMD5, IPO5, TBCD, ERBB2, RDX, TKT,
TSC22D1, ATP2A2, GART, RGS20, FKBP8, PGAM1, TNFAIP2, RPS12, ALDH16A1, GSTM3, NFXL1, FADS2, ACTB, TRIM28, PPIA, VCL, DDB1, GCN1, NEK9, RPS4X, PRKACB, TUBB4B, SSH3, PHGDH, EIF5A,
TUBA1B, AHR, RAN, EIF4A1, YWHAZ, HSP90AB1, MYO9B, CTPS1, HK1, HIF1A, UBA3, TMEM79, NIBAN2, NQO1, ATXN3, PSME2, LGALS1, TCP1, RNF5, PFKP, ALDH3A2, ARHGEF2, MAT2A, MAGOH, MTA2,
DHCR7, HMGCR, UCHL1
